Disease: congenital nonspherocytic hemolytic anemia 4
Species: Homo sapiens
Database: Alliance of Genome Resources disease annotations
Description: A congenital nonspherocytic hemolytic anemia that has material basis in homozygous or compound heterozygous mutation in the PHI gene (GPI) on chromosome 19q13.
Identifier: DOID:0051005
Synonyms: CNSHA4; DISORDER OF GLYCOLYSIS; GPI-RELATED CONDITION; HEMOLYTIC ANEMIA DUE TO GLUCOPHOSPHATE ISOMERASE DEFICIENCY; Nonspherocytic Hemolytic Anemia due to Glucose Phosphate Isomerase Deficiency
Parent terms: is a autosomal recessive disease; is a congenital nonspherocytic hemolytic anemia; is a inherited metabolic disorder
Evidence codes: IAGP association of genotype and phenotype

Associated genes (1):
- GPI (glucose-6-phosphate isomerase): implicated, IAGP
